Gene list: BL262 (MCM6)
Species: Homo sapiens
Database: Harmonizome dataset NURSA Protein Complexes
Set type: protein complex
Association: protein-protein complex associations by identification of protein in complex recovered using IP-MS
Measurement: protein complex by immuno-precipitation followed by mass spectrometry

Genes (123):
- TRIP13 (thyroid hormone receptor interactor 13)
- NFKB2 (nuclear factor kappa B subunit 2)
- XRCC6 (X-ray repair cross complementing 6)
- HOOK1 (hook microtubule tethering protein 1)
- HSPA1L (heat shock protein family A (Hsp70) member 1 like)
- HSPA6 (heat shock protein family A (Hsp70) member 6)
- DNM2 (dynamin 2)
- PDCD10 (programmed cell death 10)
- POLR1A (RNA polymerase I subunit A)
- BCL3 (BCL3 transcription coactivator)
- DCTN1 (dynactin subunit 1)
- ARHGEF12 (Rho guanine nucleotide exchange factor 12)
- NES (nestin)
- ANLN (anillin, actin binding protein)
- DCTN5 (dynactin subunit 5)
- HLTF (helicase like transcription factor)
- DDX50 (DExD-box helicase 50)
- DCTN3 (dynactin subunit 3)
- RPRD2 (regulation of nuclear pre-mRNA domain containing 2)
- KIF14 (kinesin family member 14)
- XPO1 (exportin 1)
- GTF2I (general transcription factor IIi)
- FNBP4 (formin binding protein 4)
- MAD1L1 (mitotic arrest deficient 1 like 1)
- CBX8 (chromobox 8)
- DCTN2 (dynactin subunit 2)
- WIZ (WIZ zinc finger)
- HSP90AB1 (heat shock protein 90 alpha family class B member 1)
- CCAR2 (cell cycle and apoptosis regulator 2)
- SMC3 (structural maintenance of chromosomes 3)
- MGA (MAX dimerization protein MGA)
- KIF23 (kinesin family member 23)
- RPS27A (ribosomal protein S27a)
- DCTN4 (dynactin subunit 4)
- NFKB1 (nuclear factor kappa B subunit 1)
- DDX47 (DEAD-box helicase 47)
- RUVBL2 (RuvB like AAA ATPase 2)
- RFC1 (replication factor C subunit 1)
- ACTC1 (actin alpha cardiac muscle 1)
- HSPA1B (heat shock protein family A (Hsp70) member 1B)
- NUMA1 (nuclear mitotic apparatus protein 1)
- MPDZ (multiple PDZ domain crumbs cell polarity complex component)
- ETS2 (ETS proto-oncogene 2, transcription factor)
- GTSE1 (G2 and S-phase expressed 1)
- RIF1 (replication timing regulatory factor 1)
- DDX46 (DEAD-box helicase 46)
- MKI67 (marker of proliferation Ki-67)
- CAPZA1 (capping actin protein of muscle Z-line subunit alpha 1)
- EEF1A1 (eukaryotic translation elongation factor 1 alpha 1)
- CNOT1 (CCR4-NOT transcription complex subunit 1)
- HCFC1 (host cell factor C1)
- MCM6 (minichromosome maintenance complex component 6)
- XIAP (X-linked inhibitor of apoptosis)
- RACGAP1 (Rac GTPase activating protein 1)
- MAP1A (microtubule associated protein 1A)
- PTBP1 (polypyrimidine tract binding protein 1)
- HSPD1 (heat shock protein family D (Hsp60) member 1)
- TUBB (tubulin beta class I)
- RBBP7 (RB binding protein 7, chromatin remodeling factor)
- TNIP2 (TNFAIP3 interacting protein 2)
- SMARCC2 (SWI/SNF related BAF chromatin remodeling complex subunit C2)
- PCBP2 (poly(rC) binding protein 2)
- TCOF1 (treacle ribosome biogenesis factor 1)
- CAMKK2 (calcium/calmodulin dependent protein kinase kinase 2)
- EPN2 (epsin 2)
- PCBP1 (poly(rC) binding protein 1)
- TUBA3E (tubulin alpha 3e)
- TRIM28 (tripartite motif containing 28)
- VCP (valosin containing protein)
- RXRB (retinoid X receptor beta)
- TEX15 (testis expressed 15, meiosis and synapsis associated)
- CAPZB (capping actin protein of muscle Z-line subunit beta)
- HNRNPM (heterogeneous nuclear ribonucleoprotein M)
- LMNA (lamin A/C)
- RUVBL1 (RuvB like AAA ATPase 1)
- RFC3 (replication factor C subunit 3)
- DDX39A (DExD-box helicase 39A)
- SEPTIN9 (septin 9)
- ACTR1B (actin related protein 1B)
- TOP2A (DNA topoisomerase II alpha)
- HSP90AA1 (heat shock protein 90 alpha family class A member 1)
- TOP2B (DNA topoisomerase II beta)
- SMARCA5 (SNF2 related chromatin remodeling ATPase 5)
- DDX5 (DEAD-box helicase 5)
- IGFBP3 (insulin like growth factor binding protein 3)
- CDK9 (cyclin dependent kinase 9)
- NOLC1 (nucleolar and coiled-body phosphoprotein 1)
- TPX2 (TPX2 microtubule nucleation factor)
- PAH (phenylalanine hydroxylase)
- RELA (RELA proto-oncogene, NF-kB subunit)
- THEMIS (thymocyte selection associated)
- DDX52 (DExD-box helicase 52)
- ETV6 (ETS variant transcription factor 6)
- SBNO1 (strawberry notch homolog 1)
- HNRNPK (heterogeneous nuclear ribonucleoprotein K)
- NKX1-1 (NK1 homeobox 1)
- HDAC1 (histone deacetylase 1)
- FGD6 (FYVE, RhoGEF and PH domain containing 6)
- DDX17 (DEAD-box helicase 17)
- DSP (desmoplakin)
- SYMPK (symplekin scaffold protein)
- RFC4 (replication factor C subunit 4)
- PRPF40A (pre-mRNA processing factor 40A)
- BEND3 (BEN domain containing 3)
- PDS5A (PDS5 cohesin associated factor A)
- HSPA5 (heat shock protein family A (Hsp70) member 5)
- WRNIP1 (WRN helicase interacting protein 1)
- ACTR1A (actin related protein 1A)
- ZMYM4 (zinc finger MYM-type containing 4)
- RBBP4 (RB binding protein 4, chromatin remodeling factor)
- EEF1A2 (eukaryotic translation elongation factor 1 alpha 2)
- MTA2 (metastasis associated 1 family member 2)
- SCAF8 (SR-related CTD associated factor 8)
- FLYWCH1 (FLYWCH-type zinc finger 1)
- HSPA8 (heat shock protein family A (Hsp70) member 8)
- RAVER1 (ribonucleoprotein, PTB binding 1)
- U2AF1 (U2 small nuclear RNA auxiliary factor 1)
- VIM (vimentin)
- MATR3 (matrin 3)
- GATAD2A (GATA zinc finger domain containing 2A)
- GATAD2B (GATA zinc finger domain containing 2B)
- DIABLO (diablo IAP-binding mitochondrial protein)
- MCM4 (minichromosome maintenance complex component 4)
